# gga-miR-12208-5p

Organism: Gallus gallus
Source: miRDB v6.0
Method: targets predicted by MirTarget, scored from 50 to 100; a score above 80 is most likely real

Predicted targets, score 80 to 90 (36):
CD109, PER3, SEMA7A, IKBKE, PIK3R3, SC5D, LOC100859230, NPTX2, NEMP1, PSMA7, MIEF1, SMC2, GPR19, PPME1, FAM107B, LOC101751279, GRK2, LMNAL, TMEM8B, TMEM198, NRTN, NHS, MYL4, NDST1, ANKRD46,
GRAP2, TUB, SSH2, MESDC2, BICDL1, AXIN1, PLXNA4, DHH, LRP1B, PABIR2, RALGAPA1

Predicted targets, score 90 to 100 (13):
AFAP1 BCL2L1 CDKL5 CERS4 DENND2D FBXL16 IGF2BP3 KRT6A LOC100857512 LY6E MSANTD2 PHKB ZBTB2

Transcript models since retired from RefSeq, score 80 or more (28):
- XM_003642821
- XM_004937732
- XM_004948647
- XM_015272622
- XM_015278804
- XM_015278805
- XM_015278807
- XM_015279946
- XM_015283152
- XM_015285251
- XM_015285252
- XM_015285253
- XM_015286497
- XM_015286500
- XM_015287374
- XM_015287376
- XM_015287383
- XM_015292227
- XM_015293536
- XM_015293548
- XM_015294137
- XM_015294664
- XM_015296103
- XM_015296320
- XM_015298051
- XM_015298053
- XM_015298054
- XM_015298432
